GO term: positive regulation of fatty acid metabolic process
Species: Xenopus tropicalis
Database: Gene Ontology annotations
Description: Any process that activates or increases the frequency, rate or extent of the chemical reactions and pathways involving fatty acids.
Identifier: GO:0045923
Synonyms: positive regulation of fatty acid metabolism; up regulation of fatty acid metabolic process; up-regulation of fatty acid metabolic process; upregulation of fatty acid metabolic process
Parent terms: is a regulation of fatty acid metabolic process; is a positive regulation of lipid metabolic process; is a positive regulation of small molecule metabolic process
Regulates: positively regulates fatty acid metabolic process
Child terms with annotated genes: positive regulation of fatty acid oxidation (1)
Aspect: biological process
Evidence codes: IBA biological aspect of ancestor

Genes annotated directly (3):
- ppard (peroxisome proliferator activated receptor delta): involved in, IBA
- pparg (peroxisome proliferator activated receptor gamma): involved in, IBA
- ppara (peroxisome proliferator activated receptor alpha): involved in, IBA

Further genes annotated to more specific terms (1):
- klhl25 (kelch like family member 25)
